# orotate phosphoribosyltransferase activity

Organism: Macaca mulatta
Source: Gene Ontology annotations
Aspect: molecular function
Evidence codes: IBA biological aspect of ancestor; IEA electronic annotation

Catalysis of the reaction: orotidine 5'-phosphate + diphosphate = orotate + 5-phospho-alpha-D-ribose 1-diphosphate.

Genes annotated directly (1):
- UMPS (uridine monophosphate synthetase): enables, IBA; IEA

Identifier: GO:0004588
Parent terms: is a pentosyltransferase activity
